Gene set: MEIS1-20887958-HPC-7-MOUSE
Species: Mus musculus (genes given as human orthologs)
Database: Harmonizome dataset ChEA Transcription Factor Binding Site Profiles
Study: PMID:20887958
Set type: transcription factor binding site profile
Association: gene-transcription factor binding site profile associations from low-throughput or high-throughput transcription factor functional studies
Measurement: association by data aggregation

Genes (1344):
CAGE1, SLC52A3, KIDINS220, CCR7, REN, STMN3, ZNF511, CSDC2, BTG1, XPO1, PEG10, BCS1L, SNAP29, SH2D3C, OXCT1, ZNRF4, NR1H2, TRPV2, IL4R, DTD1, ZNF213, CBX8, UBXN11, LRRFIP2, MICU3,
ASB13, TMEM72, MIEN1, TCF3, ADO, TM2D2, RCE1, HTT, CKAP4, CISD3, MASP2, CD34, VAV1, PARVG, CMTM8, PGAM1, PF4, RFC3, ALS2, SEPTIN8, MYO1C, LTC4S, ASCL3, IL10RA, RTKN,
CELSR1, TEN1, ST7L, SEPSECS, KCTD20, DDX28, GBX1, PHLDA3, HECTD3, CCDC18, TOMM6, ARID3C, MAP3K3, MED20, IQGAP1, PRKG1, EIF5B, CILK1, GSG1, LIAS, MRRF, SARAF, TPP2, SLC41A3, HAVCR2,
PDS5B, CXCR4, TMEM115, PIGP, DAPK3, ZZEF1, CLPB, CHCHD5, EVI5L, CATSPERG, ARRB1, CNST, SUPT3H, ARHGEF1, DGUOK, CCDC9, MSLNL, DGAT2, RBBP5, PHACTR2, IRF2, NACAD, STUM, ZFP1, ARHGEF37,
ADCY10, COA5, FAM110A, RRM1, PLCB2, TENT5B, YBX2, PDK1, FNDC10, NAB1, TPM4, TTLL10, MAP3K2, AIF1, MAP3K11, UBE2Q1, PRR13, KLHL10, STARD10, DENND10, FHAD1, GIMAP6, GFOD1, SSH2, TXNIP,
TUSC3, NDUFB10, KIF18A, MYO9B, MGAT5, CCR2, DYM, DOP1A, DNAJC17, NFKBIE, DEF6, TMT1A, CAPN12, TMEM219, PAQR7, TRRAP, KIAA0232, CCT5, TSLIG2, EHBP1, CHEK2, CAPN13, ELP5, ANKHD1, PTGDS,
CD80, ZFPM1, OR51B6, MAFK, ZBTB18, MED10, GPR65, GP9, ENPP5, GTF2H1, OSCAR, RSPH1, ZDHHC5, VARS1, CDC5L, NOA1, COX7A1, ITGAE, TPR, TMEM143, ZC3H6, MAX, CTDSPL, ALKBH7, BLTP3A,
MPV17L, PPP1R1B, MSH5, LYSET, IL17RA, OTUD4, LRRFIP1, PEX1, ANGEL2, ATP1B1, CDH5, FHIP2B, MAP2K3, NGLY1, ABHD16A, LRRC24, RAB3GAP2, OSBPL8, H2BP2, DCAF4, ADGRG1, NOL8, ATP6V0A1, POFUT2, DDX21,
NCK2, RNF113A, PKMYT1, PTS, NANS, DORIP1, NUDT3, RASGRP4, HES1, SCARNA17, TBL2, IGFBP4, VPS36, TMBIM1, ABL1, FNDC7, SAMD14, DYRK3, NEURL3, RBM38, ARF6, NEK6, OR10G2, INSIG1, NFIX,
SPI1, COXFA4L2, DHCR24, HLA-A, SASH3, OTOS, SNPH, MTMR6, SEPTIN2, SERTAD3, ANXA10, CREBL2, NUP107, CD81, SEMA4B, INTS9, SHPK, PTPN1, DRC7, TUT4, KCNJ12, CRYBA4, ERO1B, TMCC1, DNAJB1,
ENPP7, DRC8, CD28, DLL4, SLC34A3, ZNF524, MAST1, CMIP, PIGG, SUGCT, HIVEP3, MIR21, STYK1, MCM5, TREM1, CLEC4D, PRIMPOL, PIK3IP1, CHFR, NPDC1, SERPINB10, PPP6R2, NAB2, MAP2K7, OSBP2,
SECISBP2, CYREN, P2RX5, MIR423, USHBP1, ANKRD61, SSH1, PTTG1IP, CRELD2, SLC6A6, ARHGEF3, HMG20A, SEC31A, XRRA1, HPS5, TBCK, NFIL3, FAM107B, SUSD6, DENND2C, MCU, GET1, IL12RB1, CNGA3, TRIM15,
TREML2, H1-2, GLRX2, RICTOR, ODAD4, RABAC1, POP5, UBN2, ZKSCAN5, PRKAR1A, MNT, CLEC1A, SLC35E2A, TFR2, NUPR1, NBEAL1, VIM, LMBRD1, PARP16, ADGRL1, VASH2, OR10X1, PNPLA5, BSCL2, HP1BP3,
CENPW, SH3BGRL3, ARID3B, TNFRSF21, ID1, C1orf35, OR52H1, CDK4, NACA, PIM3, ASPHD2, KDM4A, ASCC2, ASIC4, TOR4A, STAT4, CYB5B, STAG1, CWF19L1, NAIF1, OGFOD2, TMEM121, YJU2, WDR91, ARPC2,
CREB3, TMEM134, SFXN2, DLGAP1, SFXN1, BRAP, MIR34B, PLOD1, MYCBP, PKDCC, ABCA2, CERS2, RIN3, PRNP, TMEM120B, SLC39A7, IL1B, GIMAP4, CREBRF, ALG14, STAB1, FBXO34, CLDN10, SLAMF1, PRELID3A,
OR4E2, COLQ, TOR1A, FBXO36, NRSN2, FUT7, ZSCAN25, DCTN5, CENPN, ZSWIM8, SLC35B4, SELENBP1, HEXIM2, SLC6A20, COLGALT1, PLA2G15, RHOG, SOD2, ARTN, CD244, C1D, ATMIN, DCAF11, NREP, RBM12B,
MIR34A, TSSC4, F2RL2, NUP188, LILRB4, DRC10, MYO5A, INTS10, BAHCC1, TAX1BP1, RPL27, EPHA1, ABTB1, RNF41, NT5C2, RPP25, MIR339, ZNF665, DDA1, ELAC2, PPIB, PNPLA7, ZCCHC2, FOXS1, WDR7,
PIP4P2, TBC1D23, DRD1, SMC3, ARHGAP1, PITPNA, ACOD1, FUBP3, TMEM119, MCM8, ITGA5, SLC9D1, TSEN2, DNAJC3, SIKE1, ACAP3, MALAT1, UBE2F, FAM43A, ING4, ZNF574, TREML1, LRP6, MAF, DSTYK,
LTB, RAB33B, RASSF1, PACC1, AGRP, THOC1, TNFRSF9, CAMTA1, ECI1, TMEM128, GSE1, ZYX, IRAG2, TBP, CDKN2D, ANKZF1, SLC37A4, SLFN12, AIM2, MTF2, METTL21A, SERGEF, PXN, KLHL36, PRTN3,
RAC2, DNAAF9, ADIPOR1, COX14, TOX2, MYL11, GGNBP2, ABHD18, ANKRD36, SPRED1, SETD4, ZNF598, GLRX, PRRC1, ANKRD27, ZNF18, INKA2, IL2, ZSCAN22, NDUFV1, RHOB, MLLT11, ANKRD1, C6orf62, CENPU,
SEC22C, MFNG, GTF2H3, NUDCD2, PIP5K1C, EAF1, RUFY2, PTGR3, SLC6A12, RNFT1, CIPC, TTC7A, BAZ1B, ZC3H4, CUL5, SPTSSA, FNBP1L, HES6, SLF2, PHKB, MIR874, PADI4, RIPK1, FCRLB, CHD1,
CENPM, COMMD9, IFT140, VDAC1, PSMB3, ADCY6, DNASE1, CDC37, JAG2, PRF1, SLC25A41, MUCL3, INO80C, KDM4B, MAPKBP1, GUCD1, PGAP3, CGRRF1, SYF2, BPGM, LILRB3, TOP2B, RAB3GAP1, SFR1, SLC35B2,
ADGRG3, TBCC, SLC17A7, NKTR, ELMO1, GUF1, CD46, DEPP1, GM2A, ZNF503, PSMB2, CNR2, RETREG3, SMC1A, HLA-E, RASGRP3, GNGT2, TADA1, FAM53B, TMEM176A, IL40, EXOSC3, KCNH4, RNF141, CSNK1E,
POLR1H, PIGS, LIN7B, OSBPL2, SLC44A3, YME1L1, AKAP9, HDGFL2, PER2, STX1B, COPS4, MARS2, RBM4B, FGL2, TMEM38A, CLIC1, TMEM165, LPXN, SCCPDH, TOR1AIP2, SOCS7, CPT1A, DOK2, EIF2AK3, HCST,
MINK1, ARID5A, NFKBIZ, CEACAM16, CIRBP, SOX5, RMDN1, NFKBIL1, MRPS14, TNF, S100PBP, TSC22D2, MRPL1, COPS7B, LIX1L, SUMF2, CDKL3, HTRA3, STK11, ZNF236, RPUSD3, ATG2A, PLXNA3, FAT2, LHX2,
AHDC1, NFX1, EYA2, TMEM181, RPS29, UGT1A6, TOB2, CRLF2, SPAG5, AP1G1, MCRIP1, STX1A, GPR84, PXK, RASAL1, CLIC5, DDI2, PTGS1, F2RL3, BICDL1, RRAGC, ARAP1, MOB1A, DUSP2, CD84,
B9D2, STIP1, UBXN1, BYSL, TRIM56, NCAPD3, ACSS2, CNIH4, VPS37A, AP5M1, TPD52L1, CXXC1, EIF5A, CCDC25, PLEKHO2, MIR26B, ZBTB17, INF2, PGS1, STX4, SMIM5, AP1M1, MIR33A, LRRC15, RNF135,
BRINP1, IER5, DYNLT2, SKA2, THNSL1, P2RY13, ZFAND2B, MAPRE2, PLOD3, ATP13A2, GPR39, ABI3, GOLT1B, RAG2, DLGAP4, GCNT2, CAP2, TCF25, MIR142, PKIG, RIPOR1, SCGB3A1, COMTD1, SLC25A24, DNAAF5,
CEBPE, EXOC1, CEBPD, SPPL3, BHLHE41, LENG8, COX20, GMFG, RPRD1B, PRAM1, OTULIN, TESMIN, DUSP1, TM6SF1, CXXC4, CARNS1, ANTKMT, FRS2, TM9SF1, C11orf97, RCN3, PPP3CA, DENND6A, CHPF2, DOCK8,
RCOR1, PI16, EMP1, MAPK14, LRRC25, ICAM5, SRSF4, MDGA1, BBC3, AP2B1, ETNK1, CBR1, AGPAT5, IER3IP1, HSF1, SCUBE1, LRRC8D, ABCC1, NLRP3, RHOA, YIF1B, KDM6A, KAT6A, SORBS3, F11R,
ST3GAL1, KIAA0513, CDHR4, MMS22L, LIX1, SUN1, ACVR1B, ASB1, RHOV, RBPJ, PRR5, EXOC3L1, CSF2RA, MATK, CNOT9, FBXO46, SGIP1, PAN3, OCIAD1, SLC37A1, CCDC134, LRRTM2, ZNF281, MYH3, ERGIC1,
ACOT4, SEPTIN9, E2F5, TNFRSF13C, ODF4, PRR3, FANCE, ZFR, YARS1, SOAT1, DAP, KIFC1, SLC15A3, ANXA9, PADI2, GID4, SSBP3, KDM5B, SEC23IP, SUFU, CSNK1G2, EPHB2, CDCP2, MAFB, EMP3,
MLYCD, SELENON, POLD4, HMOX1, HACL2, UBR3, NSMCE1, RFC2, SAA3P, ART4, CSNK1A1, GRAP, PDCL3, MAP4K4, IZUMO4, IL33R, LSS, STYX, EIF4E2, CCT7, GCSH, EIF4B, ATP6V0E1, USP39, TNS1,
IL6R, ABCB8, ILKAP, NKG7, LPAR5, SMAD7, ORC1, HMGA2, VPS52, HIBCH, KEAP1, USP49, SLC25A12, KRIT1, PGK1, CGGBP1, CFAP97D1, XRN1, EVI5, RETREG2, PTX4, DNASE1L1, CDKN1B, ZBTB14, PHF21A,
FADD, MICOS13, GPSM1, ZNF143, FHL3, FSHR, KLK10, YLPM1, ZC3H12A, E2F2, GBF1, DUSP6, WDPCP, UCHL5, RGS1, TEX9, PKNOX1, DCAF8, DCTN2, MTFR2, AP3B1, WWC1, CSNK2B, PSTPIP1, YIPF4,
DCST1, PLIN3, PCNX1, DCAF10, SLC9A9, ARPC5L, TATDN2, SMC4, CD151, SLAMF7, ZNF839, HCFC2, SPTBN4, UFSP2, RAC1, SUGP2, ING3, POP7, USP19, SIAE, TMEM53, COX5B, DNAI1, ELMO2, MZF1,
CCT8, THUMPD3, DDX39B, MRPL45, MINDY1, SWI5, BAX, KLC4, TMEM63A, RNF14, CAMLG, HSDL2, TMCO1, IRF1, TMED4, ZNF761, GOLPH3, RNF180, NEU2, TRAPPC3, RBM25, TSR3, POGLUT2, ITGAX, ETFB,
ATP6V0A2, THAP1, FICD, TGIF2, SIX3, CCNL2, ZBTB45, MRPL23, GNA11, ATP2A3, PTPN7, MCEE, PSMG2, SH3KBP1, LPO, POLR2I, CELA1, CHST12, TBC1D1, AMMECR1L, TSPYL1, ZNF667, DARS1, P3H3, CRACR2A,
EGLN2, UBE2A, DTX2, ADAMTSL4, CORO1A, NME3, TNIK, RAB3IP, KLHL7, C1orf52, LTF, EFCC1, DNAJB8, ZCCHC4, RAPGEF1, FIP1L1, CD68, ADCY7, PADI3, PAK4, NOPCHAP1, ATP5PD, KAT2B, SLC22A8, TSPAN4,
SPOP, UNC13A, SLC35F5, SLC9A1, SIN3A, OSTM1, SOS1, GRB2, PITHD1, NABP1, PIGM, PLCL2, TESPA1, SMDT1, ZC3H7A, SCARB1, TALDO1, CANX, PADI1, PISD, MTHFR, ABCD3, HJURP, RAB1A, NARF,
USP38, PSTPIP2, MRPL51, USP40, GPN2, TMC8, CACTIN, GPR3, TFEB, THAP6, RPUSD2, PPP1R10, DRC3, SDF2, TEF, UNKL, PRKAG2, TNP2, HEXD, LRR1, SREBF1, TRIAP1, CFAP70, TGFB1, D2HGDH,
AXL, DYNC1LI1, CCL7, TMEM198, CIZ1, KIF17, DMWD, ITPKB, DYRK1A, UBE2I, BORCS5, INTS15, SH2D1B, UBALD2, CYP17A1, ARL3, UBE2D3, PRRC2B, MUC1, CNOT8, TAOK3, WDR75, SERPINB11, CA9, EVI2A,
RTF2, PGM2, FYN, SEC11C, IL21R, EHMT2, NCF4, HMGXB3, RPL13, RRP9, ARL6IP5, ERCC6L2, PICALM, NWD1, NDUFA11, SNX3, TUBA8, GPSM3, ADAMTS4, CCDC27, ACBD6, SLC31A1, NR1D1, FAM174A, PRKRIP1,
SS18L2, GFRA2, KIZ, ZNF324, HADHB, PWWP2B, POLH, AGAP2, PREPL, LTA4H, CIAO3, HOXA7, BEX3, MED29, ASTL, STK25, UNC119B, NIBAN1, TMEM127, ZNF655, MAP3K5, S100A13, PITPNB, RNASET2, AMDHD2,
RSPH3, TOMM34, PAIP1, RALB, STK40, BCAS3, SLX4, TMPRSS9, IGSF23, LY6G6F, ARRDC3, FERRY3, SDCCAG8, YIF1A, NINJ1, MAPRE1, NOTCH3, KCTD7, LTO1, ERMARD, KRTCAP2, MRPL4, NTHL1, CD300LD, C12orf71,
KLHL27, GIN1, KCTD4, PPARD, ANKMY2, XPO5, USP10, LSM4, TNFRSF13B, ZGPAT, DPP9, RAB4A, IFNAR2, LAPTM5, SH2B1, RTL9, TFRC, COMT, CPLANE1, CYP46A1, SESN1, GNL1, HOOK3, PTGIR, NISCH,
SKIL, ASIP, DOHH, RPS6KA2, GARIN5A, ZFP36L2, NEK7, DEPDC1B, SPSB4, PDGFRB, ZNF597, ITGB2, LUC7L, SEC14L2, KIN, RNPS1, BIN3, TSPAN32, ERCC5, DCSTAMP, RAB33A, BTG4, LPIN2, TLE2, LYL1,
CNRIP1, PDE4A, SDF2L1, DYNLT4, MRPS31, USP20, SLC26A11, ITGB3, DCAKD, AGPAT1, INTS7, EMILIN1, PROKR1, CUTC, SPRYD7, MEFV, ZNF622, DCLRE1B, PCYT1A, SSBP2, MIR208B, CALM2, TGFBI, TMEM267, IKZF2,
ORMDL3, IL1A, GFI1, CEACAM1, RIPPLY3, KIF21B, TCP11L2, HRH2, NSFL1C, GCAT, USPL1, HDLBP, GANC, FCHSD2, CUX1, CUTA, TMC7, NUP160, TMEM140, USP37, MXD3, TECR, VRK3, PALS1, RAD9A,
RWDD3, TBC1D2B, MGST2, CYP8B1, TRIM8, ALG11, SHISAL1, GRM2, CCDC93, AKIRIN2, POMT1, SLC29A1, CNOT11, TLE3, ADD1, ABI2, ELL, BAIAP2, EIF4A2, UBE2H, EMILIN2, RHOT1, DDIT3, PALM, DNTT,
EPRS1, AP2M1, DCAF13, RCOR2, TNNC1, CTTNBP2NL, NOCT, ZNF446, JUNB, OTOP1, STKLD1, MED27, MLLT1, ILF3, ITSN2, HROB, CDK5RAP3, SETX, ACHE, CRYGD, CSF2RB, SCML4, C2CD4D, SORT1, CLCN4,
KCTD12, KLHL22, OR2T4, TSPAN2, PEX10, RAB2B, KIAA0586, TMEM163, CCDC12, IL3RA, ARHGEF4, DNAJB2, GPN3, TRAPPC1, TUBB2A, UBASH3A, ARHGAP45, PRKD2, ZW10, OSBP, FNDC4, DIP2B, RABL6, PSD4, IL1R1,
CEP70, MIS18A, ISCA2, AP2A2, CABYR, ATRIP, PTPRH, JARID2, VKORC1, PPP3R1, RIC8A, CABCOCO1, ZFP28, COTL1, COMMD7, MICALL2, BRK1, ZEB2, BCL2L11, GRAP2, DHRS3, XPNPEP3, TMC4, PRMT3, KCMF1,
HNRNPH3, CCND3, ACBD3, PARD6A, GPBAR1, IGF2BP2, BNC1, UBE3C, PLVAP, PALLD, PTGR2, FBXL22, SLC4A8, CAPRIN1, USP2, IFNA13, SYNRG, MCFD2, ZAP70
